heat shock protein binding
Danio rerio, Gene Ontology annotations

Binding to a heat shock protein, a protein synthesized or activated in response to heat shock.

Identifier: GO:0031072
Parent terms: is a protein binding
Child terms with annotated genes: Hsp70 protein binding (8); Hsp90 protein binding (5)
Aspect: molecular function
Evidence codes: IBA biological aspect of ancestor; IEA electronic annotation

Genes annotated directly (2):
- dnaja (DnaJ heat shock protein family (Hsp40) member A): enables, IEA
- ssuh2.4 (ssu-2 homolog, tandem duplicate 4): enables, IEA

Genes annotated directly: enables, IBA (7):
hspa8b cdc37l1 tomm34 hspa1b hspa14 hsp70.2 hspa8

Further genes annotated to more specific terms (12):
dnajb6b, dnajc2, ficd, hikeshi, ppef2a, ptges3l, rnf207a, rnf207b, sacs, telo2, ttc4, unc45b
